succinate-CoA ligase complex (GDP-forming)
Homo sapiens, Enrichr library Jensen COMPARTMENTS

Set type: proteins located in a subcellular compartment
Resource: http://compartments.jensenlab.org/

Genes (9):
- ETF1 (eukaryotic translation termination factor 1)
- FGF2 (fibroblast growth factor 2)
- GANAB (glucosidase II alpha subunit)
- HSP90AB1 (heat shock protein 90 alpha family class B member 1)
- NARS1 (asparaginyl-tRNA synthetase 1)
- NARS2 (asparaginyl-tRNA synthetase 2, mitochondrial)
- SNX9 (sorting nexin 9)
- SUCLG2 (succinate-CoA ligase GDP-forming subunit beta)
- TPM2 (tropomyosin 2)
